GO term: regulation of thyroid-stimulating hormone secretion
Species: Macaca mulatta
Database: Gene Ontology annotations
Description: Any process that modulates the frequency, rate or extent of thyroid-stimulating hormone secretion.
Identifier: GO:2000612
Synonyms: regulation of thyroid stimulating hormone secretion; regulation of TSH secretion
Parent terms: is a regulation of peptide hormone secretion
Regulates: regulates thyroid-stimulating hormone secretion
Aspect: biological process
Evidence codes: IEA electronic annotation

Genes annotated directly (1):
- PAX8 (paired box 8): involved in, IEA
